SREBP-SCAP complex
Canis lupus familiaris, Gene Ontology annotations

A protein complex formed by the association of sterol regulatory element binding protein (SREBP) and SREBP-cleavage-activating protein (SCAP) in the ER membrane; in the absence of sterols, the SREBP-SCAP complex is packaged into COPII vesicles and travels to the Golgi apparatus to be processed.

Identifier: GO:0032936
Synonyms: Sre1-Scp1 complex
Parent terms: is a membrane protein complex
Aspect: cellular component
Evidence codes: IBA biological aspect of ancestor; IEA electronic annotation

Genes annotated directly (1):
- SCAP (SREBF chaperone): part of, IBA; IEA
